# deNEDDylase activity

Organism: Schizosaccharomyces pombe
Source: Gene Ontology annotations
Aspect: molecular function
Evidence codes: IBA biological aspect of ancestor; IDA direct assay; IEA electronic annotation; IMP mutant phenotype; NAS non-traceable author statement

An isopeptidase activity that cleaves NEDD8 from a target protein to which it is conjugated.

Genes annotated directly (5):
- csn5 (COP9/signalosome complex protease subunit Csn5): contributes to, IMP (has input cul1) PMID:11854407 | enables, IDA (has input ned8; part of protein deneddylation) PMID:23496905; IBA
- nep1 (NEDD8 protease Nep1): enables, IMP (has input cul1) PMID:15769255; IMP (has input cul3) PMID:15769255; IMP (has input cul4) PMID:15769255; IDA (has input ned8; part of protein deneddylation) PMID:23496905; 2 more
- nep2 (NEDD8 protease Nep2): enables, IMP PMID:15769255; IDA (has input ned8; part of protein deneddylation) PMID:23496905; IEA; IBA
- uch1 (ubiquitin hydrolase Uch1): enables, IDA (has input ned8; part of protein deneddylation) PMID:23496905
- uch2 (ubiquitin hydrolase Uch2): enables, IDA (has input ned8; part of protein deneddylation) PMID:23496905

Complexes and other annotated entities (1):
- COP9 signalosome complex: enables, NAS PMID:12718879

Identifier: GO:0019784
Synonyms: NEDD8-specific protease activity
Parent terms: is a ubiquitin-like protein peptidase activity
